Gene set: Vitelline envelope
Species: Homo sapiens
Database: Enrichr library Jensen COMPARTMENTS
Set type: proteins located in a subcellular compartment
Resource: http://compartments.jensenlab.org/

Genes (52):
ACR, ALPP, AMBP, C6orf58, CBLN1, CTRL, CYP19A1, DBI, EMB, ERVW-1, FADS2, FES, FURIN, GCHFR, HACD3, HAND2, HMOX2, HPX, ITIH4, KLK11, LECT2, LGALS3BP, LGALS7, LGALS7B, LMLN,
MBL2, MYBPH, NADK, NAT10, NBEAL2, NOG, OVGP1, PAX3, PDPN, PGD, PLVAP, PSMB10, PSMB9, RNPEP, SPN, SRGN, TAMALIN, THRB, TMEFF2, TYRP1, WNT3A, WRNIP1, ZIC1, ZP1, ZP2,
ZP3, ZP4
